Gene list: inner ear receptor cell development
Species: Danio rerio
Database: FishEnrichr library Phenotype GeneRIF Predicted zscore
Set type: genes predicted for the term from their co-expression with genes already linked to it

Genes (71):
adgra2, ajuba, amotl2a, and1, and2, angptl2b, boc, cdon, cemip2, col12a1b, col18a1a, col1a1a, col1a1b, col4a5, col4a6, creb3l2, cxadr, disp1, dla, dld, dvl2, ephb4b, fbln1, fbn3, fgfr1a,
fgfr2, fras1, frem1b, fzd2, gli2a, gli2b, gpc4, hes1, hey1, hmcn2, id1, igf2bp1, itga8, klf6a, kremen1, lama5, lamb1a, lfng, met, mmp11a, mmp15b, myo1b, notch3, nrarpa, ntn2,
pard6gb, pbx4, pdgfra, plod1a, plxnb2a.1, prdm5, ptch2, sdc2, smo, sox11a, sox21a, sox5, sulf1, thbs4b, vangl2, vap, vclb, wls, wnt5b, wwtr1, yap1
